Kinase: MAP4K3 (mitogen-activated protein kinase kinase kinase kinase 3)
Organism: Homo sapiens
Source: KEA3, PhosD.All library
Content: substrates predicted by PhosD

Predicted substrates (17):
AKT1, BTK, CHUK, FYN, IKBKB, LCK, LYN, MAP3K7, MAP4K3, MARK3, PDPK1, PRKCD, PRKCQ, PRKCZ, RASGRP3, STK39, VAV1
